Set: CG-930
Species: Homo sapiens
Database: KEA3, KinomeScan library
Content: kinases bound by a drug in KINOMEscan assays

Kinases bound (36):
ABL1, CLK2, COQ8A, CSNK1E, DDR1, EGFR, EPHB6, ERBB3, ERK3, ERN1, GAK, IRAK1, KPCD1, LIMK1, LIMK2, MAP3K19, MAPK10, MAPK4, MAPK8, MERTK, MK01, MK03, MK09, MK11, MK14,
MP2K3, MP2K4, NLK, PFCDPK1, PI42C, RIPK2, RPS6KA6, SIK2, SIK3, STK36, TLK1
